Usher syndrome
Homo sapiens, Enrichr library Rare Diseases AutoRIF Gene Lists

Set type: genes associated with a disease
Resource: https://amp.pharm.mssm.edu/geneshot/

Genes (345):
ABCA4 ABCC8 ABHD12 ABO ABR ACTG1 ADAMTS2 ADGRV1 ADIPOQ AGA AIDA ALB ALK ALMS1 ANK3 ANKS4B APP ARHGEF1 ARL15 ARL6 ARSG ASPM ATOH1 ATP2B2 BAD
BBS1 BBS7 BCR BDNF BOK BRAT1 BRCA1 BRCA2 BROX BSND C19orf12 C2 C3 C9 CA2 CACNA1D CACNA1F CACNG2 CAD CAMSAP3 CASP1 CASP3 CAST CAV1 CD2
CD4 CD68 CDA CDC14A CDH2 CDH23 CDH7 CDHR1 CDHR5 CEP250 CEP290 CEP78 CERKL CFH CFTR CGA CHD7 CHD8 CHM CHML CIB1 CIB2 CIC CLPP CLRN1
CNGA1 CNGB1 CNGB3 CNTF COCH COIL COL4A3 COL4A5 COL9A1 CORT CRADD CRB1 CRP CTCF CXADR DCN DCPH1 DCT DENND2B DHDDS DIAPH1 DLG1 DMD DOCK2 DOCK4
DSG1 DSG3 EDN3 EDNRB EEF1A1 EFEMP1 EGF EML2 EPS8 EPS8L2 ERG ESPN ESRRB ESRRG EYA4 EYS F2 F7 F8 FADS6 FAM161A FAP FAS FAU FBN1
FER FLVCR1 FMR1 FNDC5 FSD1 FZD4 GAL GAN GATA3 GBX2 GCK GDA GDNF GIP GJB2 GJB6 GJD4 GNAT1 GNAT2 GNAZ GPI GRPR GSDME GSTT2 GUCA1A
HARS1 HARS2 HBB HEBP1 HEXA HLA-DRB1 HNF1A HNF4A HRK HSD17B4 HYDIN IFT88 INS INSR ITGA8 KANSL1 KCNC1 KCNJ11 KCNQ1 KCNV2 KERA KIF7 KIT KLF4 KY
LARS2 LAT LCA5 LDHA LRPPRC LRRC18 LUM MAG MAGI1 MAGI2 MAL MARCO MCC MEF2C MERTK MIF MITF MMP11 MPG MT-ND4 MYC MYH9 MYO15A MYO3A MYO3B
MYO5A MYO5B MYO6 MYO7A MYO7B MYOD1 MYRIP NDP NEB NEK2 NFE2 NFE2L2 NMNAT1 NOTCH2 NR2E3 NRL NRP1 NSF NUCLEOLIN OMP OPA1 OTOA OTOF OTOP1 OTOP2
OTOP3 PALM PAPPA PCARE PCDH15 PCNA PDC PDE4DIP PDE6B PDF PDZD7 PEX1 PEX14 PEX26 PEX6 PFN1 PFN2 PGD PIP PJVK PKD2 PKHD1 PKP4 PLXNA4 PNKP
POLE POLR1C POLR1D POMC POU3F4 POU4F3 PPP6C PRKN PROM1 PRPH PRPH2 PRPS1 PSD RAB27A RAB8A RAF1 RAN RB1 RBFOX3 RCC1 RCVRN RD3 RDH12 RDX REN
RET RHO RHOA RIMS1 ROBO1 RP1 RP2 RPE RPE65 RPGR RPGRIP1 RS1 SAA1 SAMHD1 SARDH SCD SELL SEMA3E SERGEF SHH SIAH1 SIAH2 SIX1 SLC26A4 SLC26A5
SLC4A7 SLC6A3 SLIT3 SNAI2 SNAP25 SNIP1 SNUPN SOX10 SOX2 SPAG5 SRC STRC STS SYT1 TANK TECTA TECTB TFAM TG TGFA TGFB2 TMC1 TMC2 TMPRSS3 TPR
TRAPPC3 TRAPPC8 TREX1 TRIO TRIOBP TRPM6 TTC21B TUB TUBGCP6 TULP1 TXNRD1 UBC UBR3 USH1C USH1G USH2A UST VEZT WFS1 WHRN
